3-methylcrotonyl-CoA carboxylase 1 deficiency
Homo sapiens, Alliance of Genome Resources disease annotations

A 3-Methylcrotonyl-CoA carboxylase deficiency that has material basis in homozygous or compound heterozygous mutation in the gene encoding the alpha subunit of 3-methylcrotonyl-CoA carboxylase on chromosome 3q27.

Identifier: DOID:0080579
Synonyms: 3 alpha methylcrotonylglycinuria 1; 3-Methylcrotonylglycinuria I; MCC1D; MCC1 deficiency; MCCD Type 1; methylcrotonoyl-CoA carboxylase 1 deficiency
Parent terms: is a 3-methylcrotonyl-CoA carboxylase deficiency
Evidence codes: IAGP association of genotype and phenotype

Associated genes (1):
- MCCC1 (methylcrotonyl-CoA carboxylase subunit 1): implicated, IAGP
